metanephric glomerulus vasculature development
Canis lupus familiaris, Gene Ontology annotations

The biological process whose specific outcome is the progression of a metanephric glomerulus vasculature from an initial condition to its mature state. This process begins with the formation of the metanephric glomerulus vasculature and ends with the mature structure. The metanephric glomerulus vasculature is composed of the tubule structures that carry blood or lymph in the metanephric glomerulus.

Identifier: GO:0072239
Parent terms: is a glomerulus vasculature development; part of metanephric glomerulus development
Child terms with annotated genes: metanephric glomerular mesangium development (3); metanephric glomerulus vasculature morphogenesis (3)
Aspect: biological process
Evidence codes: IEA electronic annotation

Genes annotated directly (2):
- AQP1 (aquaporin 1): involved in, IEA
- OSR1 (odd-skipped related transcription factor 1): involved in, IEA

Further genes annotated to more specific terms (5):
- CD34 (CD34 molecule)
- PDGFB (platelet derived growth factor subunit B)
- PDGFRA (platelet derived growth factor receptor alpha)
- PDGFRB (platelet derived growth factor receptor beta)
- TCF21 (transcription factor 21)
